ZNF471 (zinc finger protein 471)
Homo sapiens, ChEA3 tissue library, lung

Content: genes co-expressed with the factor in samples of this tissue

Co-expressed genes (300):
FAM228B, ZSCAN30, CFAP69, CCDC125, UNC80, MYLK3, HTN1, ZC3H11D, ERVW-1, GADL1, AL023806.1, MTRFR, PCDHA4, CCDC169, TMEM212, ACOT11, CCDC122, TMEM182, ASB3, RDH16, CLN5, PGM5P2, KIAA1328, POTEC, ADAMTSL3,
ZNF519, CYB5R4, SULT1B1, C4BPB, INTU, SPTLC3, CYP46A1, APOL4, FBXO15, RP11-536C10.3, MIPOL1, KCNB1, RASEF, MYORG, KPNA5, STK33, OPHN1, L2HGDH, ABCC9, ZNF670-ZNF695, WTIP, EYS, FAM241A, ODF2L, SRD5A1,
FSIP2, LDHAL6CP, REXO1L1P, CYSLTR1, RP11-10O17.1, TBC1D32, CECR7, CYB5R5, ACSM2A, RP11-153M7.3, DPY19L2P2, BLOC1S6, AP002962.1, PARP15, TBC1D8B, FRK, RP1-76C18.1, MAB21L3, TMEM45A, GLIPR1L2, EFCAB3, EPPIN, GSG1, INO80C, NXNL2,
FGF13, STK3, ORC4, NOPCHAP1, LRRTM4, ATP9B, RP11-308D16.2, CAPS2, B4GALNT2, ALG11, TCTN1, ATP10B, MGAT4C, ZNF493, IGFL4, C4orf36, HERC2P5, AC008072.1, HERC2P8, MED9, WDPCP, CFAP54, ZNF37BP, GNRHR2, FAM47E,
CYP3A5, HTRA4, SLC22A25, SHC4, LINC02898, NEDD4, UTS2B, CCDC30, ZNF562, ADAM32, FTO, LCLAT1, BBS5, PACRGL, SPINK9, OR4A14P, RPS6KA5, CRYBB2P1, CES3, RP11-47I22.4, C15orf40, CT476828.20, ANKRD20A3P, RPAP2, MCF2L2,
XKR9, ABCA9, RGMA, NEGR1, SLC35E3, EFCAB6, PPIP5K2, RP11-402K9.1, DYNAP, CCDC144A, RP11-307A17.2, ROCK1P1, USP33, RP11-192H23.4, HTN3, RP11-526A4.1, TEX9, CT476828.21, CT476828.5, METTL21A, SLCO1A2, SPP2, KLHL33, RP11-749H20.3, ZNF445,
PEAK1, FAM221A, MROH7, UGT8, TCAF2, SHISA9, SCD5, HELB, DUX4L19, CHP2, ANKRD20A8P, SPATA6L, GYG2P1, RP11-74M13.4, DDHD1, CCDC90B, TECRL, SCART1, REDIC1, RP11-9J18.1, SLC38A9, C2CD3, PGBD2, MORC4, RP1L1,
RP11-432M8.5, ASPA, SKINT1L, ASTN2, STARD8, RP5-1000K24.2, COL28A1, AKR1B15, PCSK5, CACNB4, ATXN3, NIBAN3, ZNF788P, PATE4, TTC7B, FOXD4L5, NFX1, AC009299.4, DUX4L26, TOGARAM2, GOLGA8F, TTC34, ZKSCAN3, GTF2IP13, ZNF780A,
USP17L11, SHPRH, TPH2, TBC1D29P, ZNF480, ADH4, REV3L, EPB41L4A, DNTTIP2, HLA-L, DELEC1, HHLA1, SERPINA10, NME7, AC008565.1, ZNF429, ZNF705G, RP5-1063M23.3, ALPK1, PUS7L, KLF8, ZNF793, GALR1, UGGT2, CDC27P1,
SLC14A2, KIAA2012, RP11-484L7.2, DNM1P51, KIR3DX1, KCNV1, RILPL2, FERRY3, CTD-2554C21.2, FAM135B, AC073333.1, CFAP92, KCNE4, KATNAL2, OPRM1, FGGY, USP6, RPL3L, ZNF280D, SZT2, DNAH8, SFT2D2, TEX35, GSTM2, OR11A1,
CCDC148, RGSL1, TCP10L3, ABHD12B, TIGD1, FAM120C, ACSM2B, MTO1, PDE6A, FAM90A24, LRTM3, NAV3, CCDC144BP, USH2A, ZNF506, ZDHHC15, ANKLE1, SOD2, CDC27P3, DUX4L25, PDE12, SLC22A8, RAD51D, SLC9A4, AC008132.13,
HERC2P4, FAM153B, PKD1L2, THUMPD1, RP11-203I2.2, AGO3, GRAMD4P7, AL136097.1, ABCC12, ZNF667, GRIN2B, GOLGA6A, MTCO1P1, SULT1C5P, ASB4, FER, CA5A, XKR4, CPN2, ANKRD30BP2, SLC2A5, TRIM73, RP11-726G1.1, OR7E94P, DNAJC10
